# ZEB1 (zinc finger E-box binding homeobox 1) (part 3 of 6)

Organism: Homo sapiens
Source: GTRD 20.06
Method: at least one ChIP-seq meta-cluster of the factor in the promoter, -1000 to +100 bp from the transcription start site

Bound genes, continued:
DARS1-AS1 FGD6 YIPF7 CHTOP SRBD1 USP20 ENSG00000238021 MYC OR2Q1P ZNF14 ICAM1 PPP4R3A POFUT1 AASDH LCN8 PFKL ZNF774 PEX13 LINC01572 AC010336.2 HS3ST3B1 REM2 PIEZO1 CCDC171 BBS5
SELL SYNGR3 ZFP36L1 COL19A1 HOXB3 ENSG00000257390 ZNF559-ZNF177 TTC7A ATP2A2 RRM2 FTCD NDUFB9 MRPS6 TAF13P2 ENSG00000279703 ENSG00000275406 PPP2R2D ZC3H15 IFT56 ZNF512B PPFIBP2 PKD1L2 DUS4L ENSG00000256073 LINC01347
LZTFL1 AL049775.3 TK1 RPL36P10 TMED7 ENSG00000235636 RPUSD3 CLCN2 ENSG00000237620 TRABD2B LSM14A AC125494.1 MED24 CD84 FHIP1A GALNT11 MT-TI HS3ST1 SKP1 PDLIM7 AL133410.1 U73169.1 H2AC16 KRT80 ENSG00000278989
C6orf52 MYLK3 CAMKMT RNU7-60P INKA1 AL133346.1 SAT2 ZC3H18 AC017100.1 ENSG00000238077 TMEM161B ENSG00000264697 ZNF821 AP3B2 DNAJC25-GNG10 GSX2 GOLPH3L DOCK1 TLK1 BEX5 SNORA24B SCAND3-AS1 DUS2 IFT54 EMC9
AC092675.1 HOOK1 PPP1CA KLC3 AC027682.2 CAB39 MAP2K5 CEROX1 STRN3 LRRC23 C17orf113 RCOR3 ARHGAP31-AS1 IGHV7-27 YBX1 AC103843.1 SHLD2 LINC02909 CHSY1 TTC14-DT ENSG00000279865 BIRC2 ENSG00000223768 FAAH2 DGKZ
ZDHHC13 HEXD CPSF4 SVBP NFS1 ZNHIT6 DPP3 BCS1L CLCC1 ENSG00000283321 AL020996.1 B4GALT4 RNU6ATAC KRTAP2-1 SHROOM1 ENSG00000279065 MIR6745 ENSG00000223965 LINC01409 HSPA1L RPS7 ASMER1 PTP4A1 CHPF2 LPIN1
CUX1 CHD9 ENSG00000270620 LRIF1 RNA5SP417 AKAP7 NR2F1-AS1 NNMT RBM17 ENSG00000181222 RAC2 GNAT2 LOC105372480 REEP6 LOC105379178 TMEM51 AC013553.4 AC000403.1 AC007610.2 THUMPD1 TSPAN8 SLC7A9 ENSG00000274293 PCBP2 ZNF234
WWP1 CREB5 PRR13 AL590227.1 SRPK2 MRPL33 AC016526.4 CNOT9 SSU72 TTF2 ANKRD11-AS2 SRD5A3 ACP1 MGAT3 COL11A2 ENSG00000278324 STIL COL23A1 HMGN1P33 LINC01864 ARL14 RPL23AP82 MEAF6 FAM53B ENSG00000228322
ZSWIM9 RAD17 ATL1 PTPN14 NPAT RNU7-54P UBE2F-SCLY ENSG00000257531 GALNT6 ENSG00000252409 SNORA71D AL138966.2 CCDC9 SYS1 DAG1 SDK2 PKNOX1 FBXO46 ENSG00000235237 AMZ2P1 MIR4462 SLC39A7 ENSG00000237786 KMT2D ENSG00000257221
RNF216 TUFT1 SETD1A KCTD13 ENSG00000279294 CFAP65-AS1 SNX24 ZNF614 AC093732.1 CACNB2 GPR87 SREK1 H2BC8 CDC25C RNF213-AS1 GLIS3 EIF4A1 MYO19 HES2 RIT1 RAB27B FAR1 MBOAT2 ANKRD20A3P AC234775.3
NXF1 MRPS18B TSC2 MIR6076 AC068759.1 ECHDC3 LINC00543 CASP3 TSSK6 THOC3 ITPK1 MAPK8 COX7A2 AC100791.1 EAPP SLC38A4-AS1 NSMCE2 ENSG00000220412 AL023806.1 ASPNAT WAPL-DT AC118755.1 AC104777.1 AC138207.4 STRN
TENT2 SLC45A3 DHX33 CEP97 ENSG00000225981 NOXA1 ENSG00000278013 AL160313.1 PISD TSPOAP1 PLEKHG3 RPS6KA4 RNU7-197P NMRAL2P HAVCR1 RAC1 LINC00540 WDR35-DT PCOTH LCORL ZKSCAN1 AANAT EIF2B4 RBM48 NVL
NECAP1 TTC14 SPHK1 RTN4R ABRAXAS2 DNAJB5 CHD5 HPS5 AC127002.2 RAB2A ADCY4 MYO18B AC005618.1 UAP1 MRPL27 ZNF487 SEPTIN7P1 DRC9 MREG DCTN6-DT INO80E CRADD-AS1 LINC01825 ENSG00000253455 CDK12
RNA5SP525 BPNT2 BIRC5 SACK1H ENSG00000235363 AC134772.1 ATP5F1E DACT3 WTAP PIEZO2 AC128687.2 ENSG00000213888 GYS1 CTHRC1 ZNF747-DT MT-ND4 FOXK1 FBN1-DT CBLL1-AS1 DEMA1 EXOC3 ENSG00000254553 CNNM2 GNAS-AS1 DDX56
SLC37A3 PPL ZRANB2 WDR73 RARA IFITM2 ZNF232 PEX12 ENSG00000257488 MIR210HG ANXA5 ATAD2B CDH18 SLC4A1AP ENSG00000280537 AC005355.1 AL669970.2 PEX11B TMEM239 RNU6-756P FEZF2 ENSG00000262539 GCLM RAB11FIP2 LINC00870
SNORA81 IGDCC3 EEA1 DERL3 ANK1 L3MBTL2 PODXL GTF3C2-AS2 PPP2R2C BLOC1S5-TXNDC5 LOC124900245 NSD3 ARRDC2 AC106820.4 ENSG00000266009 ANO6 PAFAH2 OLIG1 TGM2 DOK3 CHKA FTSJ1 RNU6-720P RAVER1 HIRIP3
RBMS3-AS3 ZNF226 FRMD6 TVP23B SIVA1 ENSG00000181135 ENSG00000214369 ATF4 LOC101927727 DDX5 HIPK1 ENSG00000258998 ENSG00000226864 MMP15 COG5 ZBTB49 ENSG00000231369 SUB1 LYAR EYA1 ENSG00000279491 XNDC1N SAT1 MAPK8IP2 MLYCD
KMT5A PVT1 PORCN PAXBP1 SFTPB NHERF1 ENSG00000240429 UBFD1 SLCO4A1 ATF6B VPS53 TTC39C PIM1 HBEGF MIRLET7I ADH5 FRG1-DT ENSG00000261220 AUNIP PACS2 ENSG00000236540 KXD1 GOLGA7B RN7SL174P PXN-AS1
ENO1 LOC101928733 OXCT1 ENHO HAUS8 RECQL ENSG00000242195 AC084809.1 ATP2A1 HIPK3 TSR3 ENSG00000230521 SNAP25-AS1 NAGK ENSG00000202360 SMPDL3A ZNF841 DENND10 PRKRA ZSCAN26 ENSG00000273340 BLOC1S1 HSPE1 PARD3B YIPF5
RPS4XP16 RNF34 LINC01586 RASGRP3 ENSG00000256566 ZNF250 STXBP1 ANKAR CUL1 PPFIA2 ANKS1A GRIFIN TLCD1 AC113192.1 CEP44 LINC02443 AC092435.1 AC015871.4 PODN TRIOBP ACSL5 RSPO2 ATPSCKMT EXOC7 LYST-AS1
LOC101927495 ENSG00000250344 UBB ACOX2 DCLRE1A STPG3-AS1 GJC1 AC022034.4 MCRIP2 ENSG00000224711 TIGIT IGFBP1 PRICKLE4 BIRC6 SLC29A1 DLGAP1-AS6 TICAM1 PCDH1 RIMS2 AP001107.5 SPRING1 LINC00426 FAM107B NLN ENSG00000234773
AC116036.2 SHISA9 HASPIN MOB4 LOC101927557 NDUFC1 KIF2C LINC01043 FXR1 DCTD CCDC186 ST6GALNAC6 VGLL4 ATP6V1D KCNN3 TSPYL4 LINC01616 CCR7 ODAD4 UQCC6 AC090844.2 UBE2V1P4 ENSG00000279539 SPTLC2 CD53
NAP1L4 GRWD1 PIR PPP1R12B TMED7-TICAM2 PCSK6 ENSG00000283201 CHPT1 PNMA1 LINC01227 TMOD3 FGF14 POLK RNA5SP531 ENSG00000163156 AC026202.3 RHOBTB3 DRAM2 THBS2 ARL6IP5 AC005383.1 MIR4437 ENSG00000258728 MIR3912 ENSG00000258256
TP53TG1 SNCB PRSS3 USP4 CEBPB-AS1 SH2B1 AC068790.6 FAHD2B CALR CBLC WHR1 ENSG00000272663 SDHAF2 CFAP92 MAPT-IT1 CFAP119 AC096711.1 USP22 HMGN3 MRTFA ENSG00000250850 STOM PYROXD2 NISCH Z93241.1
RPL27P4 MMP19 ZNF736 FMNL3 RHCG WDR83 CTC1 AL033384.1 STX1B AMOTL2 MAN1B1 INVS ENSG00000268266 NAPRT H2AC6 CTPS2 CEP170 RPL18AP16 PPP1R42 PLEKHA8 RNASE11 BCAN-AS2 MIR1208 AC130343.2 KRT14
BSCL2 FRRS1 THEM4 CISTR ENSG00000267199 ZNF543 ABCB10 SIRT4 LRRC45 DNAJC3 ACTE1P PLEKHG5 ARPC2 YLPM1 FCRLA FUT8 LRATD2 AC018685.2 MVK LOC107984948 CARM1 AKAP10 OTULIN UBE2M TMEM129
HUS1 PLSCR4 LINC02212 CLDN12 SSBP2 ESYT3 NAE1 RHOBTB2-AS1 USP30 ENSG00000232454 GGA2 FANCE RGL1 SMIM13 AL445490.1 PALM2 PET117 AC120114.2 SLC6A17-AS1 DMXL2 PDCD5 AL591222.1 AC005332.4 RNU6-248P LINC01234
CCT6P1 MRPL10 UBXN7 PSMB8 ASB16-AS1 NKX2-3 EIF3G FURIN CAT MIR130AHG HSPA1B BNIP2 SLC44A1 EPHA6 TINF2 TMEFF2 S100A5 STT3A-AS1 C16orf95-DT AC110769.1 CACFD1 RPL23A IFNG-AS1 AC010336.3 ENSG00000251003
TLR1 UBA2 ORMDL2 MIR574 POLR1G ENSG00000206417 CEP89 PEX10 ENSG00000266364 RPS19 MARCKSL1 SERPINA1 MRNIP-DT TMEM106A ENSG00000229052 AC078929.1 RN7SL36P GID8 AL137779.1 PSMC4 ANXA1 MIR6860 RMP24 LINC01293 HCG15
GINS3 OR6D1P MX2 MBLAC2 ENSG00000269139 ENSG00000282870 BCO2 NREP-AS1 ARHGAP30 NFE2L3 CSTF2T FBXO16 AC069185.1 LRRC77P FOXP2 ERCC8 AKAP17A LINC02029 CHCHD7 ENSG00000273485 EML5 SPECC1-DT ENSG00000223797 NALCN-AS1 SCAF1
ENSG00000267446 ZNF155 EXPH5 PKD1 SLC17A9 ENSG00000271890 MAP3K2 CHRM3 UXT PYURF MACIR LDHD INPP5K TMEM161A RNVU1-19 FAM220A ENSG00000249673 MFAP2 ENSG00000271855 ENSG00000226853 BEX2 ZBED4 TRDD1 CA2 GATAD1
LINC03019 RLN2 RNU7-47P SDF4 WDSUB1 ZNF223 PANO1 ENSG00000266904 SYT17 SOX7-AS1 MKRN2 TEKT1 NOLC1 CALB2 UBXN2A LOC101927702 C12orf76 GGCTP1 AC104564.4 ZCCHC7 FAM76B GABPB2 MYO7A NAGLU AC009126.1
TMEM52 SOCS5 TRIM3 UGGT2 LRIG3 ENSG00000259522 ME3 IBA57 ENSG00000282682 HSD17B7P2 USP1 FAF2 FBF1 POLR1F FUT2 DPH3 SNORD105B ENSG00000258404 RXRA NCOR2 ENSG00000250331 RPL23AP79 DNAJB2 MIR9-1HG AC073578.2
DNM3 CDC42EP5 MED4 NOL6 CTBP1 CLDND1 RUNDC3A MAP9 GNL3 PNCK ENSG00000260173 AKAP1-DT ANKUB1 MIR1293 PHC3 RAB35 STAU2-AS1 EMC1 SALL2 WARS2 LAMTOR5-AS1 TRMT61B AC004803.1 NPR1 UBE2U
BHLHE22 ENSG00000235415 MECOM ENSG00000254680 AC024361.3 VTRNA2-1 SLC19A2 SHPK LTBP3 KPNA3 AC116021.1 NBR1 CBL NR2F2 EHD2 MLLT10 RCAN2-DT DDIAS LINC00910 DGAT1 C3orf52 ENSG00000282278 DAP H6PD LINC01322
NKPD1 LINC00667 ABCF1 RNASEK TMEM130 AC008040.5 ENSG00000225416 IL5 TBC1D16 PITPNM2 AC011495.3 TUT4 CRAMP1 TMEM243 CELF5 CHST2 POLE3 DISP3 ATPAF2 ENSG00000235088 TBC1D24 AL450344.3 EYA3 EPS15-AS1 ZSWIM8
NRARP PLS1 VRK2 IQCN SNX30 RAB11FIP3 KIF9 RWDD1 DNLZ AL034548.1 CACNB1 RAB8A ENSG00000266913 ADAR CEP104 SULT2B1 ENSG00000282996 CA8 ZRANB3 SNHG16 ZBTB40 POLR1A SARAF MRPS30 RBPMS-AS1
LOC105370941 POFUT4 EPC2 CDH13-AS2 DRC12 PTPRK LRRC8C-DT POLE2 DUSP3 ENSG00000260806 GIPC2 ATRNL1 RFC4 IL12B AC099314.1 C22orf46P BMP3 IL5RA ENSG00000279035 GRM8 RTEL1 TSC22D1 CEP63 BAG3 TRAF3
ABTB2 IQSEC2 SLC2A9 MPZ SLC35D4 EXOSC4 AC080013.5 AC005779.2 EIF2B1 MIR4756 SMIM30 AP4S1 AC004233.1 MT-RNR1 ACBD7 MRPL51 ENSG00000105988 ANKRD46 RNU6-918P ENSG00000214593 MGAT4B CPPED1 CAPN5 GUK1 PACC1
TDRKH ZNF765 AKAP12 MIA3 CHAT CFAP44 SCMH1 WDR72 ENSG00000276030 RPL26 DCXR ENSG00000239332 PRSS56 CLBA1 ZSCAN29 VPS35L CBX2 LCK MSC AC005013.1 MFAP3 BTBD6 LINC01480 ENSG00000236382 C1orf146
ENSG00000275948 EYA2 MIR7155 RRP8 ADCY6-DT TBP DAAM2 ZCWPW2 BDKRB1 CIDECP1 PRDX3 RNU7-124P USP21 NOL9 VWA1 ANP32E AC139493.2 FBXL18 ANGEL2 MYH10 AL354707.1 RNU6-509P ALDOA TERF1 PLD6
FASTKD2 MIR3185 ZNF852 LOC124903031 CTSA AC012213.4 MIR4477A ENSG00000269069 YIPF4 TRADD PLPP6 MATN3 LIPA ENSG00000234556 ARL1 AL136164.4 ENSG00000254225 CCNH OAZ1 C1QTNF3 DUS3L CDYL-AS1 INF2 MTFR1L BCRP3
MSL1 AC021594.2 VPS13B RINL ROR1 ASL ENSG00000271040 LOC124903629 YIPF2 HARBI1 AC017048.3 GLB1L SRPRA COXFA4L3 TTC33 REEP3 TIGD4 ENSG00000224856 MIR17HG PPP3R1 SPOP CKB AC109439.2 AC022634.2 TOMM40
TVP23C-CDRT4 TNFRSF11B CBX3P2 CLEC16A RPA2 JRKL ENSG00000142539 DNAAF10 ENSG00000125695 TESK2 ALDOC CSH2 SCG3 HCG22 ITGAV GGN DPY19L1 ENSG00000257303 MIR4665 GORAB TGIF2-RAB5IF CPM ARMH4 MS4A7 RSL24D1
HERPUD1 EIF4G2 ADCY8 MAGIX LINC03007 U2AF1L4 FZD1 TNRC6B IRF2BP1 ENSG00000257052 ALYREF ZSWIM7 HAAO AL590438.1 RN7SKP11 LYST ENSG00000231770 CPNE7 RN7SL646P DHX58 ZBTB17 AC121338.1 DSE UPRT RHOT2
ENSG00000235043 NFE2 ENSG00000280138 AC099541.1 HSD17B12 SCARNA16 MIER2 BTBD2 PRXL2A XPO5 GINM1 PI4KA MS4A13 CMTM3 ENSG00000259354 POLR3B ENSG00000283549 TECPR1 MSANTD1 NCOA7 HES4 MIR181B2 SELENOF B3GNT3 SEC61A1
ZNF296 TRIM38 COL2A1 APAF1 HSBP1 SNX25 RAB33B-AS1 RASA3 TRBV14 ENSG00000233108 AK6 CASP9 CLDN4 VPS11 AC068831.6 XKR9 LONRF2 ZFAND6 ENSG00000263620 PIK3R3 ENSG00000267047 FAM241A F2RL3 GPATCH2L CDK5RAP3
PEMT MIR7156 ZXDB ZNRF2 ENSG00000225885 ENSG00000200475 TCEA2 CNIH4 NT5C2 AC002064.2 HSPA2-AS1 NRL ITPRIPL1 YWHAH-AS1 CASC9 AIG1P1 DNAH2 SECTM1 ENSG00000145075 HMGN2 DECR2 DAD1 ABCB9 ENSG00000264630 TM9SF4
TCTA MMP16 UTP25 IRF6 THNSL1 PRKG2-AS1 CLNS1A ENTPD3-AS1 DYNLT2 ZNF425 AC009560.1 LTK AC097532.2 CLSPN CIPC SUZ12 DEPDC1B RAG2 PDE4DIP FCMR LOC105377730 ENSG00000278050 ZNF2 TAFAZZIN MGC12916
ENSG00000244541 CEACAM19 AC022166.2 ENSG00000228274 YWHAZ C2orf15 ACO1 PHGR1 ENSG00000252580 PARG ENSG00000205534 FNDC11 TMEM238 SAXO3 SLC30A6-DT NIBAN2 ENSG00000249141 SNORD114-28 AC010335.1 LRRC42 NAPSA PRICKLE1 PXN ZNF57 AC093512.1
AC008438.2 RPL10AP13 PLCG1 RAD51AP2 TRAPPC5 APCDD1L MIR5787 RUBCN ENSG00000237499 AC037486.1 ENSG00000251822 ASTILCS CLEC2B NME4 ZSCAN25 SLC66A1 SNORD65 LAMA3 ZDHHC6 AC093249.2 AC108463.2 NWD2 RAPGEF5 NLE1 CSNK1A1
AVL9 NUB1 CAV2 WBP2NL CFAP74 HOMER1 ZBTB2 ENSG00000253438 TMLHE AC105137.2 NAA15 FGF1 CFAP184 PHC2 LGI2 RASSF8-AS1 STIMATE CCN1 PRSS22 CCND3 CCDC82 PPIH MCFD2 DHRS1 MTFP1
CEACAM16-AS1 ZNF286B AL132712.1 RANBP2 SH3YL1 PPP1R35-AS1 RORC ENSG00000277782 PPP6R2 AC008494.3 ENSG00000246323 ENSG00000264187 PRKAG2 GAR1-DT STK35 TRAV8-1 RMDN3 TMEM87A LAMP3 BAZ2B RASA1 SLC25A14 ZNF547 KCND1 PER3
NSUN6 GIT1 CCAR1 NR2F1 LINC01271 AC007639.1 SAP30 FYTTD1 PLCD4 PLIN2 ACYP2 RHNO1 XPNPEP3 SPTBN2 CTNND2 ABCA3 MAST1 RHBDD3 ATP13A2 ISY1 ENSG00000257379 ZNRD2 REG4 ZFAND2B SLC41A1
PKM ZDHHC7 GRIP2 ZNF256 SMIM7 ACTN1 RAG1 MDH1B LOC105371240 FGFRL1 USP33 LINC02093 TSPAN18 ZBED5 ALKBH4 ENSG00000226314 TPM2 KRT15 GRPEL1 CSTF2 CEP85L LINC02395 AC020743.3 GSTA1 CDCA5
SNX10 AMMECR1 AC092849.2 MAST4 NMRK1 PSD2 ATP12A SELENOV MCM8 ENSG00000236751 PIGBOS1 AC099811.5 HMCN1 PABIR1 WDR17 FBXO36 AP006621.4 SRI MEF2C-AS2 AC010913.1 AIRIM WDR90 PYCR2 RAPH1 CLPB
SEMA3A AC119396.1 TMEM9 CHP1 AC013403.2 EEPD1 CTNNAL1 AFG3L2 CTPS1 NINJ1 AC087280.2 ACER3 ARHGEF28 SLC25A17 C2CD5 ARHGEF37 MUL1 THAP2 CNTN1 LOC105377043 C1orf52 VPS33B TM2D1 AC009065.1 INPP1
FHIP1B AC006357.1 NIP7 FBXO30 SERTAD2 APOO TCTN3 ENSG00000271938 ALDH3A1 ENSG00000262099 GFOD1 ENSG00000283253 VPS72 CARD8 VMA12 SCTR-AS1 RNVU1-4 CPA5 GDAP2 OR13Z3P ABCC5 ARHGAP4 RAB11FIP1 ATP5F1C SNORD12C
CYP46A1 DCLK1 SCARNA18B ASB8 ZNF426-DT KLHL33 TUBD1 DEPDC7 TMEM127 HLA-A MIR5689HG RN7SL525P TOPBP1 AL137224.1 NDUFA10 ENSG00000215237 SPRY4 PPP2R2A GFM1 VWDE TRERF1 ABHD8 MRPL28 TRIM40 ENSG00000272967
TMCC1 COPZ2 AC008063.2 PC CTTN ZNF674-AS1 RNU7-28P MDS2 IMPDH2 TSPEAR-AS1 ENSG00000225513 WHRN ENSG00000232909 RELL2 PIK3AP1 ATP6V1G2-DDX39B LANCL1 TMEM170B CCDC163 EGFL7 RAB7A BLTP2 PRPF38A TEF ISG20L2
MASTL PITX2 ENSG00000263963 ADGRA3 MRTO4 LRG1 MTCH1 GPNMB RBM12B RARS2 ACSL1 ENSG00000230433 PYROXD1 ARHGEF11 RAB31 LOC101929470 TSNAXIP1 ZNF235 ZMYND19 AC007686.3 NPHS1 MT-TS1 LOC105370532 SIRT5 ENSG00000266978
MBD4 VPS9D1-AS1 ENSG00000270876 DZIP1 F13A1 CCDC85A AC084125.1 BOLA3P4 INA DNAH1 ATG14 ENSG00000235042 RNPC3-DT KCNQ1 NEK1 IRS1 TMEM30A-DT LOC124900223 SPINT1-AS1 ZZEF1 RPAP3 LINC02259 TENM2 NOL11 TRRAP
ENSG00000267748 ENSG00000269145 AC025766.1 KIF14 ENSG00000258704 DMXL1 ENSG00000235084 BMS1 TXNRD3 AC090409.1 PSG4 ETFRF1 DAAM1 CA12 EML6 RNA5SP123 LOC105374971 ZNF45 ENSG00000259827 ENSG00000280649 SH2D4A ABITRAM CDKN2AIP ACTR3 SPOUT1
LINC01441 DLGAP4-AS1 NUDT9 NSUN3 AC005786.2 ALS2 NORAD SAP30BP-AS1 ZNF568 MIR602 MOGS RPL21P56 H1-5 LOXL1-AS1 SLC35A4 MCM3AP-AS1 ALG1L9P ENSG00000230024 RTP1 RTN1 ENSG00000257545 NPDC1 EOLA1-DT MIR548AQ CD101-AS1
KDELR3 MSI2 ESRP2 ADNP2 ENSG00000228043 GTF2IRD1P1 ENSG00000183239 PTGS2 ACYP1 USP47 FEZ2 RBBP4P2 SLURP1 LINC01643 ZNF460-AS1 POLR3H ENSG00000259595 ANO1 THOC1 MRPL54 IL4R RAB3GAP2 AC107982.2 ENSG00000250938 CD63
COMMD9 AC091212.1 ENSG00000262691 RN7SL333P AC131210.1 ENDOD1 FAM161A OR9A2 RUFY1 PBK PDK4 KCNH4 AC087588.2 B4GALT1-AS1 TAF1D NAP1L2 AL390294.1 MTUS1-DT ATG3 MARCOL PRNP ENPP5 SFXN1 HNRNPF CABLES1
JMY LINGO1 AGPAT1 BMS1P4-AGAP5 PCDH18 RIMOC1 LOC101928253 ENSG00000273252 SUPT20H PPRC1 ENSG00000248578 SCCPDH MSANTD3 POFUT3 DNTTIP2 AL050343.3 C21orf58 RPL34-DT FOSL1 SARNP AC012564.1 TMED1 BLOC1S5 NCOR1 SLC20A2
SYNM ENSG00000213160 DLX6 RPA3 CTBP2 TIGD2 ENSG00000269646 ABI3BP ROBO2 EXOC1 GLMP MYBBP1A PTPRH ULBP1 ENSG00000231207 TMSB4X AC026191.1 SIRPB1 LYPLA1 FOLR1 ALDH1L1 PRXL2C DPAGT1 FAM86JP SLC30A5
DPF3 GGTA1 RILP FRMD8 MYO18A MED12L MRPS35 NUDT19 ZNF706 ENSG00000260233 PSORS1C1 TMEM179B POLG-DT OGFRL1 THOC7-AS1 MECP2 ENSG00000228445 HSPH1 AC008705.2 ENSG00000277511 ENSG00000252852 CSNK1D PM20D2 MIR2117HG ZC2HC1A
ENSG00000224629 ZNF25 SGTB CCDC97 AC012409.4 ENSG00000226604 COL8A1 AP001178.1 GPR161 SRGAP3 CBX1 LINC00471 KRTAP9-2 TRIM33 BICDL1 ZACN BECN1 LOC102723701 BFSP1 NOL8 LOC101927822 PLEKHA3 MAP3K21 RALY ENSG00000257433
MLPH RFC3 LIFR-AS1 BCAT1 PSMD7-DT CIITA ENSG00000269107 BRSK1 HIP1 ENSG00000271192 MNDA NGFR-AS1 AZU1 KRABD3 ANKRD34A FYRD1 H2BC5 RNU1-35P AATF CREBRF SAMD4A ENSG00000258016 NPIPB8 PEBP4-AS1 SPECC1L
BRD2 TCF25 POLA1 ENSG00000214826 RNU6-100P LINC01010 TXN COX6C SCN1B AC004908.2 SEPTIN7P2 FLRT2-AS1 PPEF1 CEBPG LINC01775 ACOT13 RNA5SP486 ENSG00000269019 IGKC EDNRB ZMIZ1-AS1 CSMD3 AC023509.3 RPS20 NUDT13
ENSG00000170919 USP3-AS1 RPUSD2 ENSG00000260887 BLCAP GPBP1 EIF3KP1 NT5DC3 NRSN2 NT5DC4 NHLRC4 ZNF443 RBKS SH2D2A AC009088.1 RBM24 ATG9A ARHGEF9 RPS10-NUDT3 LINC02192 USP40 ASCL5 IFT22 EBAG9 RMRP
SLC67A2 SSX2IP POMGNT1 AKAP11 RAI1 FLT4 SUGT1P4-STRA6LP MRPL9 PPP2R5E INTU CTAGE1 DCAF6 ADCY9 WDFY3-AS2 RPS6P8 PTMA SPOPL ANAPC13 MIR3190 ENSG00000215720 CASK C1RL SLCO5A1-AS1 DOT1L BRD9
SNORD70 ENSG00000227857 MC5R ENSG00000256007 LINC01235 LRRC47 NDFIP2-AS1 ENSG00000274114 AC106028.4 SFXN5 E2F7 ENSG00000253993 MID1 ALDH1B1 LHFPL5 AC026124.2 SULT1C2 ZNF805 FBLN7 CD6 GLRX5 RSPRY1 SWAP70 ITGA2 FGFR4
SOX14 LGI4 TAGLN2 CC2D2B MIR449C AC119427.1 LOC105376805 ACTBL2 NXPH3 AC024267.6 ENTPD1-AS1 TSG101 KIZ MAP4K2 TGS1 KAT8 RBM27-POU4F3 AL359878.1 PLEKHD1 LRWD1 MIR4521 CCDC33 AFF4 TOP2A LINC02221
LOC101928924 RASEF PKP3 ENSG00000267416 VPS28 COL9A3 WARS1 GBA2 WHSC1L2P TYW1 VSIG10 PIGO-AS1 CHCHD1 LINC01531 TJP1 ENSG00000280683 ENSG00000234379 AC005972.3 P2RY2 VPS26C MRPL15 PTGDS MME FAM225A RPL26L1-AS1
CARD11 TAF13 F12 TP73 ENSG00000225746 ARHGAP42-AS1 DICER1 NANP AC026770.1 ENSG00000205622 ENSG00000277112 TMEM230 ADAMTSL5 KNOP1 TNNT2 SLC25A10 AFG1L UNK RPL3 RBM47 MRPL14 FAM234B GPR3 ENSG00000283529 AC073842.1
ZNF672 HPCAL1 ENSG00000258785 CFL2 CRIM1 DNM1L TTC17 LTBP1 AC002558.2 RPLP1 KLHL21 ERC2 INHBA RPL32P3 VWA8 PIERCE2 IL11 EHMT1 NPW ENSG00000242094 TK2 TRIB1 TMEM39A EPB41L5 FNDC3B
ST20-MTHFS GRPR AL139023.1 ANKRD13B QRICH2 RP1L1 ONECUT2 ENSG00000250666 SDAD1 CHRNB4 ZNF431 CD200 PTEN MEMO1 ENSG00000267532 TERC CYP2B6 NOP35P1 WNT5B LINC02328 TMEM147 ENSG00000255207 NELFCD PPP1R2 NCK2
TTPAL CCDC102A FHAD1 GTPBP1 LOC100996660 ISG20 PRKRIP1 RAD18 AC087521.3 VEGFB HIVEP2 THUMPD2 TTL BLTP1 PKP2 KIAA0513 DNAJB12 ENSG00000248457 UQCRQ SPRED3 AC068418.1 RANGAP1 ZNF75A LMO7-AS1 MRPL4
UGT2B7 PSEN2 FBXO28 LINC02908 LINC01776 JMJD1C-AS1 TAB1 PHPT1 RPL9 STIMATE-MUSTN1 ENSG00000224671 NOS3 CYP1A1 LOC391711 PIKFYVE PPP6R1 AC008543.5 BCRP8 IFNLR1 HOXC-AS2 PTPRG MICU3 LINC01133 PDP1 B3GNT2
MCRIP1 GEMIN8 ENSG00000236816 CHCHD2 ENSG00000250658 ENSG00000276868 AHI1-DT COLGALT2 SPEG ZNF691-DT ZNF354C FANCG PTCH2 LOC105370921 ICAM4-AS1 ARL2-SNX15 AC068205.2 PRR15 TOM1L1 SLC35A1 PRRC1 ENSG00000224467 NSA2 LSG1 ACD
RNU6-1236P RNU7-110P HCFC2 AMMECR1LP1 CLIC3 BLZF1 APPBP2 HSPE1-MOB4 C1QTNF1 MYO1B LOC105376944 UFM1 EGF DIDO1 RABGGTB NALT1 TTC29 ENSG00000259943 FANCB PTX3 KATNBL1 SEMA3D AC025162.1 SNORD104 ENSG00000272269
SLC5A7 PPP1R11P2 ENSG00000267314 SDHAF3 SLC7A5 ARID4A ENSG00000242948 POLR2J4 SLC26A11 SLC25A5-AS1 VIPAS39 RHOC SSBP4 REPS2 ENSG00000239523 ENSG00000264538 PDE3A DYNLRB2 ENSG00000225302 OTUB1 FGF20 ICA1L FADS2 AL353732.1 DDA1
SLA LINC00659 SHH TIMM8B C1orf74 STX18 RPS29 ACSM3 MYO1E CEND1 ENSG00000280132 ENSG00000183663 AC090229.1 RIN2 LINC01968 DHX30 TMEM218 ENSG00000250508 ZNF334 ECI2-DT TICRR BCLAF1 DDX27 LOC101929106 FUBP1
CYTH4 HSF1 AURKAIP1 RNU6-912P ZBTB4 ZNF217 KIAA1614 AC114730.1 ENSG00000275592 SNRPA CFAP58-DT ENSG00000197943 AP001972.2 ENSG00000273537 GJD2-DT EPN1 ENSG00000180071 PCAT19 MIR125B1 MAX SSH2 ITM2C VIL1 ENSG00000282836 AC008885.2
CAGE1 TRIP11 ENSG00000270069 VSIR KRT87P ENSG00000184220 CLDN3 STX17 APPL1 TNS2 ZKSCAN2 LOC105372165 ENSG00000278973 KHDC4 KNSTRN ANKDD1A ENSG00000219993 PHKG2 RNF40 TSC22D1-AS1 PTPRE NR2C2AP TSNAX-DT IL17RE SOCS5P2
WNK4 DKKL1 TRPV3 CREG2 ENSG00000203546 TPK1 MEDAG SKAP1-AS2 GPHRA RPS20P31 CRYL1 PTBP1 STEAP1 RXRG NDUFAF4 GTF2A2 BBS4 SPA17 VPS33B-DT TAP2 ENSG00000268364 ZNF121 TMTC3 CAPN10-DT RND3
ZNF91 MAPKAPK5-AS1 CC2D1A ZNF407-AS1 SNX27 AL354813.1 ITPKB-IT1 PPP5D1P TIMM17A PON3 ZEB1-AS1 FAM135A-AS1 NCEH1 MARS2 KRT222 CCDC152 SOX9-AS1 LOC101928965 TIAM2 HSPA2 MMP7 PKN2 AC126773.6 PHB1 SCAND3
CEP290 DDO ENSG00000271075 EXOSC10 GRK2 TRIM9 P3H2-AS1 THY1 JADE3 MED8 ENSG00000258325 PDZD7 POPDC3 ZNF362 MAP4K5 ACTB KHDC1-AS1 SDCBP2 RSPO3 RAB26 CADM4 TNC SERPINH1 QPCT AC135782.3
ATP13A1 C2orf68 ENSG00000280444 FBXO42 TSSC4 AC006538.3 RNF111 ENSG00000225118 LINC03052 LSM8 AC093620.1 PGAP1 CXCL6 HNRNPA2B1 LINC01359 BAHCC1 AC009812.1 SLC35E2B GNAZ DLG2 ENSG00000279476 RPAP2 CREB3L4 AC134349.1 RGMB-AS1
FAM169A SDR39U1 LOC105371773 LACC1 B3GAT3 MIDEAS CXCL16 HMGA2 ENSG00000233264 ZC3H7A ASTE1 ZNF787 MIR4648 WDR27 ENSG00000243295 ABR PHLPP1 LINC02150 SMARCC2 RHOH CREM IRAK2 ETS2 MT-TQ XRCC4
COCH WWTR1 SLC60A1 EIF5A2 SLC7A8 ACTMAP CNNM3 ARIH1 ECPAS MAP3K4 RASGRP2 ZNF564 AL121820.2 ARHGEF26-AS1 ENSG00000283269 AC027801.3 ENSG00000253114 IL1RAPL2 LINC01558 RGL3 CRK CTSV GRSF1 ALOX12B FLCN
UBA6-DT ENSG00000267340 LOC124900310 ADAP2 SNORD59A PIGB CLK3 LOC107984195 ENSG00000267173 LMNA MIOS TPM3P9 CBR1 ELAVL1 RPL28 ENSG00000282199 TRIB3 SLMAP AC025754.1 GRINA KIAA1755 ENSG00000271707 AC022784.3 PIGH EED
SETD3 BTBD8 PCTP RNU6-495P ANAPC5 FKBP2 CD33 CTIF SLC25A42 TMPRSS3 NFATC2 ENSG00000230313 ENSG00000230084 ENSG00000272556 ZNF184 MTMR11 ENSG00000255422 AC022884.1 PPFIA4 ENSG00000242736 EPHB1 SPDL1 DAP-DT RN7SL498P ENTPD7
EFNA4-EFNA3 ADORA2A ENSG00000276784 DEPDC1 AVEN ENSG00000234685 ENSG00000274836 RCL1 PEX11A STKLD1 GARRE1 RNY4 RNA5SP146 PDE6G NFATC2IP OXA1L-DT PFKM AL354979.1 TMEM184B FAM169BP MDM4 H2BC10 ITPR1-DT PPTC7 AC097381.3
IL1R1 SYNC BCAP31 AC118755.2 ENSG00000064489 GPR63 SMASR SLC38A12 ENSG00000215067 AL359643.2 PML TP53I13 EIF3B ENSG00000263627 ATP6V0D2 LINC01567 IFT122 BTBD9 ASIC3 MYO1C ZSWIM5 HSPA4 AGO2 RPS2 NR2F6
MAP3K4-AS1 MT-TA ZBTB47 SNX12 LPAR2 TXNRD1 RSAD1 ENSG00000267764 IGLL5 CDK16 IFRD2 UBA6 ENSG00000273269 TUBB2B RAB33B ENSG00000272617 FAM193A TLK2 RNU4-17P ENSG00000279875 NSFL1C RINT1 SMDT1 ST3GAL4 ENSG00000228217
RBM20 NUDT3 SCAT8 SUN3 MYOM1 LSM10 AC092747.1 WFDC2 ABCE1 HIP1R ENSG00000248640 NPEPPSP1 KLHDC9 DNMT1 UBE2W IGFBP7 SNHG1 NCKIPSD SEC14L1 LY75-CD302 EXD3 RPL12 TRIM66 POP4 VANGL2
TMED4 FNDC3A WDR91 LYSMD2 RPS8 RNU6-407P ITIH4-AS1 GSTA4 DENND4B NDUFB2 RPS8P1 RETSAT POSTN ENSG00000004866 ENSG00000272562 MEGF8 ENSG00000236056 LINC02107 DDX4 AC073314.1 ENSG00000279605 TIPRL DNAJC14 ARID1B NFIL3
INIP HTR7P1 ENSG00000265313 UBL5 AC104123.1 AK6P1 VIPR1 TRAV6 CCDC138 LOC730668 EPC1-AS1 BORCS5 AL035420.3 AL162713.1 RABGGTA ZNF561 TRAK2 TRIM28 ENSG00000275613 WDR59 GSTCD ENSG00000279908 TAPT1 RASGRP1 MFSD12
RNASEL LY9 AC004895.1 OSBPL3 C9orf43 ENSG00000279135 FAM135A WIPF1 H4C4 TMEM92 AC113143.1 GRN RIBC1 SRGN UBE3C ENSG00000244245 AC124861.1 LZTR1 SEC63 RNY1 LINC03002 GAPLINC RHOXF1P1 TRIM6-TRIM34 DLC1
EDRF1 CRTAP CEP55 AL022313.2 PARP1 CERS5 TOLLIP SLC8A3 H3C6 AC008750.5 KIAA1328 ENSG00000227685 MSRB1 ZNF324 PIGV KIR2DL4 ELL3 ARNT2 MED21 COA4 AL158151.4 AC142472.1 RCAN2 MTHFR LOC105375924
HNRNPDL FNTA LOC100506235 KC6 BTG1 HENMT1 EIF1AD GIRGL ANXA2R B3GALT9 TADA2A ENSG00000269711 SNX15 AC011445.2 SERPINB8 FGFBP3 TRD-AS1 SLC2A8 ZNF717 ENSG00000272662 PPP1R14B GJB1 AMN ENSG00000280354 ENSG00000228956
EEF1DP5 TP53INP1 RPGRIP1L ENSG00000186301 KCNJ15 STK39 SRCAP-AS1 IWS1 MIR4537 TESMIN FAUP4 VSTM2A-OT1 RNF19A CCL3L3 PPIF CNOT6 XKR6 CAPN11 FOSB PSMB2 NDUFA2 IMPA2 PLBD2 C2orf42 GZF1
ROBO3 PLSCR2 ENSG00000230434 C3AR1 MMP11 PTPN1 PLA2G12A ZNF391 AL603756.1 DNAH3 SLC2A1-DT MPHOSPH10P1 MLH1 NMRAL1 RNF227 SLC66A3 PVALB RNF169 PGBD2 JUNB ENSG00000217801 ENSG00000261884 ENSG00000272894 AC007953.1 AC016257.1
FLAD1 ARRB2 CDT1 ILF2 POLA2 RIN3 CDKN2C ANKDD1B HDAC7 CD34 TIMM50 YWHAEP7 ENSG00000249623 ENSG00000278487 CFLAR-AS1 HDAC5 ZNF449 ENSG00000277602 CRLF1 TMED3 C9orf50 RRP7A SHC3 CYB5D2 EFL1
LINC03100 GAK GAL3ST4 TBX2 PSMD11 SEMA3E CAPN7 SLC38A10 DDAH2 BSG ENSG00000236562 SRC HPSE KCNH6 RPL7L1P8 EDC4 TMPRSS6 ADAMTS15 TLR4 NR4A3 AC022098.2 PNPLA2 ENSG00000272081 DBP SAP30L
RNU6-960P ENSA ZSCAN30 BTN2A3P DNAJC7 ENSG00000224565 PHLDA1 AKAP3 PSMD2 SPRYD4 LPP ARPC5L RIMKLB TZMP1 SNAP29 UBE2E2 IFI27L1 WNT8B ENSG00000254367 FAM229B CDIPT NBPF21P LINC02098 ADAMTS17 MIR191
IFRD1 PGAP6 RAPGEF1 ENSG00000265008 PAFAH1B1 DNAJC17 ENSG00000269514 ENSG00000229944 LRRCC1 RAB37 ODF2L SOX21 BAX ENSG00000273596 HAGHL USP5 NELFA ENSG00000269590 TPI1P2 PRELID2 SLF1 TARS2 ZMYM1 POLR2D DGUOK-AS1
LARS2 MAP3K7CL ENSG00000268614 WASL OAF LOC105370997 SMTN STK10 ADPGK SPON2 AC020978.4 RPL23 SLC35E4 MTCH2 CCNG2 RP9 OTULIN-DT ZBBX LINC01497 AL590666.1 RDH10 RIF1 ENSG00000230866 AC100803.3 SIRPA
STAMBPL1 PAN3 AC009163.7 ENSG00000243022 ENSG00000235072 FASTK ACOT12 DNASE1L3 RNF212 MNS1 PSME2P3 TMA7B GON7 IGHD3-22 BRD3OS ENSG00000230438 SPNS1 LASP1 URGCP TRBJ2-2P WDR54 PAPLN ENSG00000281267 METAP2 PKMYT1
ENSG00000144785 RANBP9 B4GALNT3 DDR1 ATP23 RASGRP4 IL18R1 TXNL1 ENKD1 CSNK1E ENSG00000272994 MAPK3 RN7SL30P UNC5D ACOT1 RTP3 SUPT7L ENSG00000237373 NOP16 PIP4K2B TRAM2 SAMHD1 AL365205.4 ENSG00000230530 RNPEP
SNX22 RUFY4 EPHX1 HMGA1 CAV1 MIR6086 CSDE1 SIDT1 NXPH4 RABAC1 LINC01449 ENSG00000215380 SYDE2 ENSG00000256407 CROCC ENSG00000279742 YTHDF2 ATN1 TMEM63B KIAA0319L LGR6 TMEM250 RAB11AP1 DEDD HNRNPUL1
RN7SL68P ENSG00000268744 HIGD1A PERP LINC01363 RAB17 ENSG00000256030 P3H1 YKT6 AL442128.2 ENSG00000231991 SCP2 TFAM CASC11 RPP38-DT BX284668.6 BARD1 ENSG00000227817 GRAMD1B SLC16A3 RNF186 ATP6AP1 TTLL7-IT1 AC004053.1 ENSG00000235501
ENSG00000259905 AEBP1 ILF3-DT CSRNP1 UBXN7-AS1 ATP5MJ RAB21 ENSG00000279681 SRP14 IGSF11 CCNG1 RRP9 NIPBL TNFRSF10C MMP14 LINC00933 AKAP2 ENSG00000235354 ENSG00000235371 PPIAP37 HHAT AL356019.1 LINC03013 CRPPA-AS1 PCYT1A
PDXP ENSG00000258091 CCDC47 RGS17 SUGT1-DT SNTB1 SAXO6 AUP1 MIR4515 OR10J1 FBXL9P EBF4 ENSG00000259265 MED9 PSMG2 C19orf25 PRPF39-DT USP9X MATN1 SAMM50 ERG BAIAP2-DT FAM163A KIF17 ENSG00000231711
TBX4 TFAP2C CFAP52 LMBRD1 DMPK TMIGD3 TAS1R1 CLHC1 PROSER1 IFT52 AL161421.1 RHOJ LY75 SMG1P3 PITPNC1 FARS2-AS2 ENSG00000272383 ENSG00000249293 DANCR METTL6 SIX1 VEPH1 HPS3 ENSG00000242147 SNHG12
CYCS PIK3CB RPL17P22 AL451137.2 EIF3K BMI1 SAC3D1 FBXO31 ENSG00000277427 RN7SL269P ZNF521 ENSG00000248925 DYSF NEK9 RBM26 RPL10P15 SIRPG-AS1 BDP1 GPAA1 RNU6-604P SEMA6A-AS1 CHTF18 SMIM12 MAN2B2 RNF8
IMP4 ADAM32 TUBB3 BCL7B DOCK7-DT BCRP2 BEST2 TMEM216 UFD1-AS1 YTHDF1 ENSG00000231170 ENSG00000280440 ERCC6L2 SSTR3 PSMC5 ENSG00000267676 ENSG00000228782 POPDC2 PPDPF AL050403.2 SNX8 NUP62 ENSG00000265342 RN7SL401P MPP1
NAGS SF3A3 AL139383.1 OR6Y1 LRCH1 LEKR1 SEPTIN4 MRPL37 DUOXA2 RNF4 ENSG00000254860 EPB41L4A ENSG00000268870 DEF8 AC100835.1 TTLL1 MBD6 RBM8A UBE2E1 EYS TXNDC15 AP003059.1 MAML2 CETN3 FHL1P1
CDH26 ATP5MC1 PCSK4 ENSG00000256927 GLB1L2 ENSG00000265257 CNTD1 RREB1 CACNA1E ENSG00000213999 ABHD13 SPATA31G1 SLC22A23 CCND1 ZNF724 GSTM4 ENSG00000237753 AIMP1 TNIP3 RNF39 LINC01104 MIR4659A EIF3F TAF1 H3C9P
